GO term: TORC2 complex
Species: Canis lupus familiaris
Database: Gene Ontology annotations
Description: A protein complex that contains at least TOR (target of rapamycin) and Rictor (rapamycin-insensitive companion of TOR), or orthologs of, in complex with other signaling components. Mediates the phosphorylation and activation of PKB (also called AKT). In Saccharomyces, the complex contains Avo1p, Avo2p, Tsc11p, Lst8p, Bit61p, Slm1p, Slm2p, and Tor2p.
Identifier: GO:0031932
Synonyms: rapamycin and nutrient-insensitive TOR complex; TOR complex 2; TORC 2 complex; TORC2
Parent terms: is a TOR complex
Aspect: cellular component
Evidence codes: IBA biological aspect of ancestor; IEA electronic annotation

Genes annotated directly (4):
- MLST8 (MTOR associated protein, LST8 homolog): part of, IEA; IBA
- MTOR (mechanistic target of rapamycin kinase): part of, IBA; IEA
- SESN2 (sestrin 2): colocalizes with, IEA
- SESN3 (sestrin 3): colocalizes with, IEA

Genes annotated directly: part of, IEA (5):
RICTOR, MAPKAP1, PRR5L, TTI1, PRR5
